Gene list: PMC1828071__F2
Species: Homo sapiens
Database: Harmonizome dataset PFOCR Pathway Figure Associations 2024
Description: Insulin-mediated activation of PI3K signaling pathways (Pathway Figure Optical Character Recognition, )
Study: PMC1828071
Link: https://pfocr.wikipathways.org/figures/PMC1828071__F2.html
Set type: pathway
Association: protein-pathway associations extracted from figures in published literature
Measurement: association by literature curation

Genes (12):
TSC2, MTOR, PDK2, GSK3A, PDK1, RHEB, RICTOR, BAD, PDE3B, EIF4E, TSC1, EIF4B
